# respiratory burst (GO:0045730)

Organism: Mus musculus
Source: miEAA, GO Annotations indirect mature

microRNAs (6):
mmu-miR-129-5p, mmu-miR-3097-3p, mmu-miR-329-3p, mmu-miR-362-3p, mmu-miR-448-3p, mmu-miR-717
